Organism: Xenopus tropicalis
Source: Gene Ontology annotations
Aspect: biological process
Evidence codes: IBA biological aspect of ancestor

Genes annotated directly (2):
- pex1 (peroxisomal biogenesis factor 1): involved in, IBA
- pex6 (peroxisomal biogenesis factor 6): involved in, IBA

GO term: protein unfolding
The process of assisting in the disassembly of non-covalent linkages in a protein or protein aggregate, often where the proteins are in a non-functional or denatured state.
Identifier: GO:0043335
Parent terms: is a cellular process
